WAY-638440
Homo sapiens, Probes & Drugs

Targets (12):
- MASP1 (MBL associated serine protease 1): biochemical pActivity 5.16
- SMN1 (survival of motor neuron 1, telomeric): biochemical pActivity 4.75
- RAB9A (RAB9A, member RAS oncogene family): biochemical pActivity 5.5
- METAP2 (methionyl aminopeptidase 2): cellular pActivity 4.59
- NPC1 (NPC intracellular cholesterol transporter 1): biochemical pActivity 5.45
- SGSM3 (small G protein signaling modulator 3): biochemical pActivity 5.3
- LMNA (lamin A/C): biochemical pActivity 4.45
- FFP: biochemical pActivity 4.1
- METAP1 (methionyl aminopeptidase 1): biochemical pActivity 5.09
- RORC (RAR related orphan receptor C): biochemical pActivity 5.25
- FBXO3 (F-box protein 3): biochemical pActivity 4.47
- L3MBTL1 (L3MBTL histone methyl-lysine binding protein 1): biochemical pActivity 4.4
